Gene list: Optic Nerve Diseases
Species: Homo sapiens
Database: Harmonizome dataset CTD Gene-Disease Associations
Link: http://ctdbase.org/detail.go?type=disease&acc=MESH:D009901
Set type: disease
Association: gene-disease associations by manual literature curation
Measurement: association by literature curation

Genes (481):
PAX6, CASP3, IL6, BAX, TNF, BCL2, CAT, CXCL8, CASP8, EGR1, HMOX1, CYP3A4, IL1B, SOD2, JUN, DDIT3, FAS, ABCB1, PARP1, IFNG, TP53, CDKN1A, NFKB1, MT2A, HSPD1,
HIF1A, BCL2L1, VEGFA, GSTP1, RELA, ALB, GADD45A, AKT1, MAPK8, TGFB1, NOS2, NRP1, CD44, COL1A1, CCL2, TNFRSF10B, PRL, MYC, ATF3, FN1, CALR, BNIP3, ABCC3, CASP9, CEBPB,
NFKBIA, DUSP1, ACO2, FOS, F3, HSPA5, XBP1, MAPK1, VCAM1, UCP2, MMP3, GFAP, CSF2, TAGLN, F2, ICAM1, GADD45G, ABCC1, NES, SLC2A1, GSK3B, PRKCE, HSPA8, FKBP1B, BBC3,
PTEN, CASP7, CLU, TFRC, RRM2, ANXA1, ODC1, UCHL1, NUPR1, ATP5F1B, SOD1, BTG2, ANXA3, MAPK9, CPT1A, GCLC, SERPINE1, ENC1, S100A4, EPHX1, CYP2E1, FTL, PRKCD, IGF1, CYP2C9,
CASP4, GPX1, CYP1A2, MAPK3, GEM, CTSL, OAT, EGFR, SRC, MMP2, CYP1A1, HNRNPL, NGF, ATF5, HSPA9, GSR, MAFF, RGS2, H2AX, PLAT, G6PD, NDUFS8, TUBB4B, TNFRSF11B, SYP,
ITGA5, THBS1, PRC1, MCL1, BCL2L11, CCNB1, CFLAR, ALDH1A1, CCND1, TUBB, CCNB2, COX6A1, MAP2, ABCG2, BNIP3L, HERPUD1, ARC, COL3A1, TH, TNFSF10, GSTM1, BRCA1, MT1X, CD68, CXCL10,
CCNE1, CYC1, BID, IL1A, CHEK1, MGMT, IL2, TUBA1B, EDN1, TF, CD14, CDK2, DDIT4, VLDLR, CTSD, CDC25B, AIFM1, PCDH7, PDE4B, BDNF, AGT, BECN1, HNRNPH1, SPON1, ABCC4,
CCL5, RAMP1, NOS1, NOS3, MSMO1, UBE2C, IL4, AK1, MAP1LC3B, PGK1, TUBA4A, KIFC1, MBP, ACKR3, TRAF2, LAMP2, SPP1, PGD, FKBP5, GSTT1, SRM, EEF1G, POLA1, ITGB5, MKI67,
DHFR, NCOA3, PRDX2, SLC3A2, IGFBP5, PTGS2, CD36, GAPDH, TOP2A, GDF15, HTRA1, NR3C1, NFAT5, ACTC1, ALAS2, ATP2A2, HNRNPA2B1, MAPK10, TNFAIP3, ARHGDIA, COL6A3, S100A8, LIG1, ABCC2, PHLDA3,
ITGB1, TK2, APAF1, RB1, CYBA, IL10, MDM2, NR1I2, APP, PPP3CA, PROM1, IER3, HSPA1A, CDH1, HSPB1, PER1, SLC29A1, SRXN1, KRT8, CCND3, LHB, BMP7, NFE2L2, PPP1R15A, RGS4,
EDNRB, ACTA2, TUBB3, MAOA, NDRG1, ANXA4, PDIA4, CCNA2, NDUFS4, ASS1, NME1, SNCA, MMP9, MMP13, TUBG1, TJP3, CXCR4, GCLM, TOP1, MPO, CYP2D6, ABCC5, DNMT3B, PLCG1, LCN2,
IL12B, MAPT, PLPP3, SP1, CDC25A, GPNMB, GDNF, DKK1, NQO1, PPP1R1B, ID2, PPARG, ACO1, C3, PTPN3, VDAC1, PMP22, ECH1, MARCKS, MT3, BAG3, CYLD, KCNA5, SQSTM1, MAP3K5,
HSD17B4, JAK1, CSE1L, ATP1B1, CDK1, ALDH2, PCOLCE, CP, EFHD1, ATP5F1D, TPI1, FLNC, DHCR24, PPP1CA, NME4, PLK1, SET, CDKN3, UNG, NDUFV2, ATP5PO, CLIC1, FNBP1, ARF1, TYMS,
CTNNB1, EHHADH, TFAP2A, NR4A1, CKB, LIF, CXCL2, HMGB2, TRPV1, IGFBP3, HBB, BIRC3, LDLR, B2M, ITPR1, CDCA7, RGS1, DLAT, MCM6, SLC40A1, ACADM, EIF2AK3, SRGN, KIF9, CDKN1C,
MT1F, ATP1B3, IDI1, LOXL1, ISYNA1, CCN2, TK1, FLT1, HMGCS2, CASP12, NR4A2, PDIA3, PIGA, CTH, TPD52L1, IVNS1ABP, BAD, CYP2C8, TINAG, FDFT1, GJA1, PA2G4, PLSCR1, LOX, NPPA,
S100A9, SPARC, G6PC1, PRNP, PODXL, IDH3A, EDNRA, HRAS, CYCS, AHCY, ISLR, CEBPD, TRAF1, MTR, MCAM, PSRC1, LDHA, DNMBP, RND2, CASP6, CAMK2B, PKM, STMN1, RAD51, ADD3,
TNFSF9, S100P, POSTN, NDUFA10, EPO, STAT3, GAMT, DUSP10, TAC1, SYNCRIP, RAC1, POR, TNNI3, AHNAK, DDX50, CCNG1, BCAT1, XRCC5, TXN, AIF1L, PLOD2, ARHGAP10, RASGRP2, KCNMA1, MCM10,
DNMT1, CCN1, TXNIP, PPIA, MBD3, NAPA, ANPEP, FHL2, GSTA2, EXO1, SDC2, IL1RN, NPY, INSIG1, AR, SDHA, PPARA, TGFB2, HSPA1B, TXNRD1, BAK1, EIF4EBP1, BUB3, SLC25A23, NT5E,
TAP1, WT1, ABCB11, RAD51AP1, ATP5F1A, SPTBN1, NDUFB6, SGK1, SNRPA1, TRIAP1, PPP1R15B, PCBP1, IKBKB, AKR1B1, RUVBL2, TCF21, ERBB2, MBNL3, E2F1, SEMA4D, SIVA1, PDSS1, TRIB3, PROC, SLC1A3,
CHAC1, CTSB, RHPN2, SEPTIN4, EFNA1, ATF4
